Organism: Homo sapiens
Source: miEAA, miRTarBase mature

microRNAs (82):
hsa-miR-106a-5p, hsa-miR-106b-5p, hsa-miR-1224-3p, hsa-miR-1228-3p, hsa-miR-1234-3p, hsa-miR-150-5p, hsa-miR-17-5p, hsa-miR-186-3p, hsa-miR-20a-5p, hsa-miR-20b-5p, hsa-miR-2110, hsa-miR-2276-5p, hsa-miR-24-3p, hsa-miR-302a-3p, hsa-miR-302b-3p, hsa-miR-302c-3p, hsa-miR-302d-3p, hsa-miR-302e, hsa-miR-3178, hsa-miR-340-3p, hsa-miR-342-3p, hsa-miR-3652, hsa-miR-3675-3p, hsa-miR-372-3p, hsa-miR-373-3p,
hsa-miR-383-3p, hsa-miR-4271, hsa-miR-4284, hsa-miR-4287, hsa-miR-4293, hsa-miR-4430, hsa-miR-4438, hsa-miR-4469, hsa-miR-4486, hsa-miR-4505, hsa-miR-4508, hsa-miR-4668-3p, hsa-miR-4684-5p, hsa-miR-4685-3p, hsa-miR-4725-3p, hsa-miR-4731-5p, hsa-miR-4742-5p, hsa-miR-4786-5p, hsa-miR-496, hsa-miR-5089-5p, hsa-miR-5090, hsa-miR-512-3p, hsa-miR-519d-3p, hsa-miR-520a-3p, hsa-miR-520b-3p,
hsa-miR-520c-3p, hsa-miR-520d-3p, hsa-miR-520e-3p, hsa-miR-520g-3p, hsa-miR-520h, hsa-miR-526b-3p, hsa-miR-548c-3p, hsa-miR-5589-5p, hsa-miR-5787, hsa-miR-605-5p, hsa-miR-619-5p, hsa-miR-627-3p, hsa-miR-642a-5p, hsa-miR-647, hsa-miR-6504-3p, hsa-miR-6506-5p, hsa-miR-6771-3p, hsa-miR-6775-5p, hsa-miR-6778-3p, hsa-miR-6780b-5p, hsa-miR-6784-5p, hsa-miR-6827-3p, hsa-miR-6842-3p, hsa-miR-6845-3p, hsa-miR-6849-3p,
hsa-miR-6867-3p, hsa-miR-6892-3p, hsa-miR-7107-5p, hsa-miR-7113-3p, hsa-miR-7151-3p, hsa-miR-7977, hsa-miR-93-5p

microRNA set: PTGIS
